Set: KASUMI6
Species: Homo sapiens
Database: Harmonizome dataset CCLE Cell Line Gene CNV Profiles
Description: disease: acute myeloid leukemia, subtype M2 (Cell Line Ontology, CLO_0007072)
Set type: cell line
Association: gene-cell line associations by copy number variation of gene across cell lines
Measurement: copy number variation by microarray

High copy number (344):
CDC16, UPF3A, UPRT, DNAJC15, ZNF595, ZNF718, LINC00865, DNTT, TNKS2, PPP1R3C, FGFBP3, INA, RPP30, OPALIN, RPEL1, PCGF6, NT5C2, BTAF1, ANKRD1, NUDT9P1, TM9SF3, FLJ37201, KIF20B, TLL2, HTR7,
MIR107, LINC00502, MARK2P9, PANK1, CYP26A1, CYP26C1, HHEX, CEP55, CPEB3, CYP2C8, CYP2C9, CYP2C18, MARCHF5, BLNK, MIR3157, ENTPD1, PCGF5, CC2D2B, SLC16A12, IFIT5, PIK3AP1, IFIT1, IFIT1B, EXOC6, RBP4,
PDE6C, KIF11, LGI1, MYOF, ZFAND4, CYP2C19, OR13A1, CHAMP1, ZNF518A, ALOX5, HECTD2, FFAR4, HECTD2-AS1, MIR3665, ACSM6, ACOD1, BTF3P11, SLIT1-AS1, LIPM, LCOR, LIPJ, LIPN, LIPF, PDLIM1, IFIT2,
IFIT3, RNLS, FRA10AC1, IDE, LIPA, MARCHF8, SCEL, KMT2A, NDUFB8, SEC31B, LIPK, SNORA12, MIR3156-1, CWF19L1, LINC00446, MIR1287, CNNM2, LOXL4, SLITRK1, CNNM1, NOLC1, PPRC1, AS3MT, CYP17A1, LINC00331,
MIR4678, ARHGAP11B, BORCS7, BORCS7-ASMT, MIR4679-2, MIR4679-1, SLAIN1, UCHL3, FBXL3, CLN5, RNU6-69P, FAS-AS1, FAS, ACTA2, NOC3L, KCTD12, ANKRD22, PIPSL, STAMBPL1, HELLS, LINC00381, LINC00347, WNT8B, HIF1AN, CTAGE11P,
POU4F1, KCNIP2, KCNIP2-AS1, FGF8, OGA, NPM3, MYCBP2-AS1, NKX2-3, BLOC1S2, HPS6, OLMALINC, SCD, PLCE1-AS1, MYCBP2, MINPP1, CH25H, CHUK, CPN1, ERLIN1, ANKRD30BP3, FRAT1, EDNRB, ARHGAP19, OBI1, LMO7DN,
TAF5, R3HCC1L, ALDH18A1, TCTN3, LDB1, GOT1, ELOVL3, PITX3, SLITRK6, SORBS1, HPS1, MIR4685, PYROXD2, MIR346, TMEM72, NDFIP2-AS1, ARHGAP22, RBM26-AS1, SLC35G1, CFL1P1, KLLN, BTRC, ATAD1, TBC1D12, MIR3158-2,
MIR3158-1, RBM26, POLL, FBXW4, DPCD, CUTC, ENTPD7, COX15, SLC25A28, OPN4, XPNPEP1, GLUD1, ADD3-AS1, MMRN2, SNCG, ADIRF, PKD2L1, MARVELD1, CALHM3, ADD3, ANKRD2, C10orf62, MIR4682, FRAT2, PLCE1,
SH3PXD2A-AS1, RGR, CXCL12, GPR15LG, GHITM, LRIT1, LRIT2, LMO7, CALHM2, PAPSS2, GOLGA7B, MMS19, CRTAC1, CCNJ, NANOS1, LINC00333, PRLHR, LINC00351, PRDX3, SFXN4, FAM245A, SNORA19, ZNF22-AS1, RASSF4, ZNF22,
DEPP1, MIR4681, NDFIP2, RAP2A, ANKRD30BP2, EIF3A, GRID1-AS1, ENTPD1-AS1, TBC1D4, RPL13AP5, ARMH3, MIR1307, TMEM273, FAM170B, FAM170B-AS1, MIR4294, VSTM4, WAPL, ATP5MK, AGAP11, BMPR1A, FAM25A, SFRP5, ZFYVE27, LDB3,
HNRNPA3P1, DNMBP-AS1, DNMBP, NEURL1, MORN4, PI4K2A, HOGA1, UBTD1, LOC100130539, FAM204A, NFKB2, FBXL15, PSD, LINC00858, C10orf95-AS1, CUEDC2, C10orf95, MIR146B, CDHR1, RRP12, TRIM8, ZNF485, ZNF32, ZNF32-AS3, ZNF32-AS2,
ZNF32-AS1, MCMBP, SEC23IP, CASC2, LINC00619, LINC00840, DENND10, CACUL1, ADRA2A, SMNDC1, RPL13AP6, OBI1-AS1, RAB11FIP2, GPAM, MAPK8, PDCD4-AS1, MIR4680, BBIP1, SHOC2, PDCD4, ACTR1A, MIR4482, GSTO1, SMC3, RBM20,
GSTO2, MXI1, COMMD6, TIAL1, RSU1P2, GBF1, RGS10, LRRC18, ITPRIP, LINC00841, SLK, ABCC2, SPRY2, AVPI1, LBX1, LBX1-AS1, DUSP5, MBNL2, PGAM1, EXOSC1, ZDHHC16, ARL3, RNF113B, GRK5, CALHM1,
WBP1L, MIR609, SLC68A1, BAG3, CSGALNACT2, RASGEF1A, WDFY4, IPO5, MIR936, COL17A1, SFR1, LINC00433, ZNF487, SH3PXD2A, FXYD4, LINC00359, HNRNPF, MIR3170, PDCD11

Low copy number (566):
ATCAY, WNK1, VPS50, BARX2, ELL2, IRAG1, EXPH5, ICAM3, RTL5, GABRG3, TNFRSF13B, TENM3, ATG9B, CACNA1C-IT3, CACNA1C-AS4, STXBP4, EHD4, AKNA, KDM5A, LOC100507424, RHNO1, CACNA1C-AS1, TULP3, FKBP4, LOC283440,
ITFG2, NRIP2, DCP1B, LINC00940, FOXM1, KEAP1, CLCN5, YARS2, ORM1, GOLT1B, SPX, INTS13, CCDC77, SLC6A13, H3-5, ETFRF1, MIR3649, FBXL14, LINC02909, IRAG2, RECQL, RESF1, DNM1L, MIR141, ENO2,
SCARNA12, CD27-AS1, TAPBPL, MIR200C, DSTNP2, PHB2, CD27, RPL13P5, PTPN6, VAMP1, ATN1, C12orf57, MRPL51, EMG1, SCARNA10, SPSB2, IFFO1, NCAPD2, GAPDH, LDHB, PKP2, LINC00941, IPO8, CAPRIN2, LINC00942,
KCNJ8, NANOG, NANOGNB, CD163, C1R, C1RL, C1RL-AS1, C1S, CLSTN3, RBP5, LPCAT3, DPPA3, GDF3, APOBEC1, PEX5, ACSM4, DDX11, CLEC4C, BHLHE41, SSPN, RASSF8-AS1, MIR4302, CD163L1, RAD52, FGFR1OP2,
CHL1, HDAC9, LRRC23, IAPP, FLJ13224, SINHCAF, C2CD5, PYROXD1, LRTM2, ALG10, NECAP1, CLEC4A, POU5F1P3, C3AR1, FOXJ2, PLEKHG6, TNFRSF1A, SCNN1A, SCARNA11, NOP2, LPAR5, MLF2, CHD4, ACRBP, PIANP,
ING4, LAG3, PTMS, TPI1, CD4, FAR2, ERGIC2, CMAS, ETNK1, FGD4, ABCC9, ADIPOR2, TM7SF3, MED21, C12orf71, DNAI7, DENND5B-AS1, AMN1, ETFBKMT, SYT10, SLCO1A2, DENND5B, GPR162, P3H3, GNB3,
ZNF384, USP5, CDCA3, SLC2A3, KIRREL3, OVCH1, SLCO1C1, LINC00477, MIR920, RASSF8, BMAL2, MRPS35, REP15, MANSC4, ITPR2, LTBR, COPS7A, STK38L, PTHLH, SLCO1B7, DERA, CLEC6A, KCNA5, KCNA1, TIGAR,
PARP11, CD9, NHSL2, GYS2, PRMT8, RERGL, CAPZA3, PLCZ1, MFAP5, AICDA, MIR3974, DDX11-AS1, SLCO1B3, KLHL42, CLEC4D, CLEC4E, ERP27, SKP1P2, SMCO3, WBP11, H2AJ, H4C16, STRAP, LOC574538, EPS8,
CCDC91, NOS3, KRAS, FGF6, DYRK4, KCNA6, GALNT8, FERRY3, NDUFA9, RAD51AP1, FGF23, CREB5, PLEKHA5, PZP, PZP2P, LINC00987, A2M-AS1, RIMKLB, SHISA6, M6PR, PHC1, XKR5, DSCAML1, ART4, ARHGDIB,
C12orf60, LOC100506393, AKAP3, LINC00612, TSPAN11, WNT5B, GUCY2C, TMTC1, LMO3, PDE6H, MGP, MGST1, RERG, NTF3, PDE3A, SRPX, CRACR2A, AEBP2, PIK3C2G, A2M, PLBD1, ATF7IP, B4GALNT3, SLCO1B1, KLRG1,
A2ML1, TSPAN9, NINJ2, SLC2A14, PPFIBP1, CLEC2D, TMEM132D, TEAD4, PTPRO, CLEC1A, CLEC7A, KLRC4, CLEC12A, KLRF1, KLRF2, CLEC12B, CLEC2B, CLEC9A, CLEC2A, KLRC3, CD69, VWF, ANO2, LOC374443, LINC01559,
ELOVL2-AS1, KLRD1, GABARAPL1, KLRK1, KLRC4-KLRK1, LOC100506314, CLEC1B, JARID2, CLECL1, MAGOHB, KLRA1P, TAS2R9, TAS2R8, TAS2R10, TAS2R7, TAS2R13, PRR4, PRH1, TAS2R50, PRH2, TAS2R14, STYK1, LMNTD1, KLRB1, TAS2R42,
MIR614, GPRC5D, DDX12P, KLRC1, CACNA2D4, LOH12CR2, MANSC1, EMP1, PIMREG, AIPL1, TAS2R30, PRB3, VMO1, MINK1, PSMB6, GLTPD2, PLD2, C17orf107, CHRNE, TM4SF5, GP1BA, INCA1, SPAG7, PFN1, RNF167,
ENO3, SLC25A11, CAMTA2, SLC52A1, KIF1C, DDX47, RPL13AP20, YBX3, TAS2R20, ZNF594, USP6, TAS2R31, ZNF232, PRB4, SLC6A12, RPAIN, MIS12, LOC728392, C1QBP, DERL2, RABEP1, ZMYND15, CXCL16, MED11, ARRB2,
MIR613, CDKN1B, MIR4520-2, C17orf100, MIR4520-1, ALOX15P1, DUSP16, SLC13A5, OLR1, TAS2R46, FAM234B, ST6GALNAC3, LINC01252, PELP1, GPR19, CREBL2, KIAA0753, PITPNM3, TXNDC17, MED31, APOLD1, TMEM52B, LRP6, GSG1, WSCD1,
NUP88, RANGRF, ARHGEF15, SLC25A35, XAF1, SMCO2, RNF222, RPL26, LOC100128288, KRABD2, SPDYE4, CCDC42, SCIMP, ZFP3, NLRP1, DPH1, OVCA2, MIR212, MIR132, OR1G1, OR1A2, CLUH, OR1D2, OR1A1, OR3A2,
OR3A1, HIC1, FBXO39, MFSD6L, SLC16A13, MIR195, RNASEK, CLEC10A, MIR497HG, BCL6B, BACC1, RNASEK-C17orf49, MIR497, LOC100506713, ALOX12, SLC16A11, ASGR2, HTR7P1, VAMP2, MIR4521, BORCS6, NDEL1, TMEM107, HLA-DQA2, PLSCR3,
MIR324, ACADVL, GABARAP, DVL2, ELP5, CLDN7, PHF23, CTDNEP1, SLC2A4, ASGR1, ALOX12P2, YBX2, CNTROB, LOC100130950, BCAT1, NLGN2, TMEM256-PLSCR3, TMEM256, ERC1, TSR1, SNORD91A, SRR, SNORD91B, MNT, BCL2L14,
MIR1253, PAFAH1B1, OR1D4, OR1E2, OR1E1, OR3A3, ASPA, SPATA22, PIK3R5, TRAPPC1, PIK3R6, KCNAB3, LOC284023, CHD3, SCARNA21, TNFSF13, TNFSF12, TNFSF12-TNFSF13, ORM2, FAM106C, KCNJ18, PER1, AURKB, CCDC144NL, MYH10,
SERPINF2, MAGOH2P, KCNJ12, SCO1, ADPRM, PFAS, MYH3, TNK1, GPS2, EIF5A, NEURL4, ACAP1, SLC35G6, POLR2A, DLG4, ZNF287, ZNF624, TAS2R19, CFAP52, HES7, MIR4314, ALOX12B, TEKT1, GUCY2D, ALOXE3,
NAA38, CYB5D1, KDM6B, TMEM88, RPL29P2, TRPV3, RPA1, LINC00324, P2RX5, TAX1BP3, P2RX5-TAX1BP3, EMC6, BHLHA9, CTC1, TRARG1, CHRNB1, SPEM1, SPEM2, TMEM102, FGF11, METTL16, TMEM220, EFNB3, MIR1288, UBB,
CENPV, RTN4RL1, TLCD2, MIR22, WDR81, MIR22HG, ATP2A3, OR3A4P, P2RX1, CAMKK1, MYBBP1A, GGT6, SPNS2, ZBTB4, HASPIN, TMEM95, LOC440040, GRIN2B, MYH1, SHPK, ALOX15B, PIGL, PIRT, TMEM238L, DHX33,
SNORD49A, SNORD49B, SNORD65, TRPV2, WRAP53, SNHG29, MGC12916, MEIS3P1, OR1D5, CDRT15, MYO1C, PITPNA-AS1, INPP5K, RILP, PRPF8, SCARF1
